Transcription factor: SOX2 (SRY-box transcription factor 2)
Species: Homo sapiens
Database: ChEA3 tissue library, osteoblast
Content: genes co-expressed with the factor in samples of this tissue

Co-expressed genes (300):
CTDSPL2, BARD1, MPHOSPH9, AADACL3, ZGRF1, CEP295, NUP155, NPAT, EMX1, FANCM, KBTBD2, PRKDC, STAG2, NUP133, ANAPC1, VN1R53P, USP37, RPL32P9, QRSL1P2, RP11-556O9.4, NUDT13, AQR, AP000866.1, LIN54, BRCA2,
SACK1B, ARPP19, CEP97, ART2P, TAF1B, RP11-227D13.2, NUP205, KDM6A, DGCR5, OR7E59P, ATL2, RPS3AP3, TMX1, CHD1, CRNKL1, TOPBP1, VPS35, ALG10, ANKRD28, Z98941.1, RP11-447H19.4, RP11-420A21.1, AC006461.2, CBX5, RP11-530N7.2,
OR10A5, MOB1A, FANCC, NUP98, MATR3, CEP192, CNOT1, PDS5B, EIF5, YOD1, SENP1, MTND1P32, CASP8AP2, G3BP1, WDR36, PTBP2, RIF1, LRTM2, KNTC1, FAM3B, FRYL, PHIP, RFC1, CBX5P1, TUBGCP5,
TMEM161B, DNA2, CTC-250P20.1, TEX14, TGS1, IPO5, LCORL, POT1, CDH5, APPL1, ALMS1, CRYGD, IPO11, TAS2R43, BZW1, AC079987.2, RP13-26D14.2, FKBP1AP2, CEP135, GAPT, PRPF40A, ZDHHC13, RALGAPA1P1, FTH1P25, USP17L7,
ZNF484, RTTN, POU2F1, MMS22L, PHLPP1, SMU1, ENPP7P12, GDI2, EDRF1, NUP160, POLR2B, RP3-366N23.4, KLHL15, CAND1, PTP4A1P3, MRE11, LRPPRC, NRIP1, MEIOB, PRR13P2, XPO4, CHMP4BP1, NEMP1, ANKRD36C, PHF7,
AC002486.3, FAF1, ZNF415P1, PPP4R1, FSD1L, CEP152, RP11-759F5.1, ATAD5, GTF3C4, ZNF678, DCAF16, EIF2S3, CTD-2375G15.1, AHCTF1, INSL4, CDKAL1, TRPC5, NDC1, CDC5L, TAS2R31, SLF2, CCNT1, RP5-860F19.8, PLEKHG7, CDC40,
NUP43, AC002543.2, TAS2R64P, TMEM65, TMED8, ARHGAP19, FASTKD2, RNF169, PHF6, IPO5P1, UBA2, PPP6R3, HACD3, RP11-144O23.22, PALB2, SLC25A14P1, TEX10, ZMYM1, GLCE, ERCC6L2, RPL23AP52, CHD7, OTULIN, CCDC15, SRP72P2,
NUCKS1, CENPC, LCOR, SP3, NUTF2P5, RP11-95J11.1, RP11-768G7.1, AFG3L2, SHLD2P2, PCM1, RPL18P10, ABCB7, COX6CP14, LINS1, ABL2, HCRTR2, AC012314.19, B3GALNT1P1, HELQ, ACVR2B, ZNF107, ZW10, CTD-2542C24.14, DDX18P1, TBC1D31,
CAPRIN1, NUP153, WDR33, XRCC5, NEIL3, MCMBP, BLTP3B, PDS5A, GEN1, METTL25, STX19, RP11-184J23.2, U2SURP, AC006355.3, DCP2, HSPBAP1, SLC25A40, GAS2L3, ADNP2, RICTOR, SSXP10, CDK17, KDM1A, SPICE1, GAPDHP39,
RP5-1166A24.1, RP11-631M6.2, PIK3AP1, RP11-43D4.2, ALG10B, CHRNG, RP11-393I2.2, GTF3C3, NUP54, PTBP3, LRRTM2, SHOC1, ZNF552, RP3-340B19.5, PAFAH1B2, ANKRD36B, INTS4, HSPE1P27, NEDD1, NDUFS1, VDAC1P3, CAMSAP3, DENND5B, KRT18P12, SLC25A24,
PSMD10P1, RP11-493G17.4, ARID2, DHX8, TOP3A, RAPGEF6, NDUFA9P1, RPSAP57, POLD3, ANGEL2, RP1-37M3.8, KIF20B, SMG1P2, MUSK, FLNB, DZIP3, OR4F4, ARL6IP1, RSBN1, KIAA0825, HNRNPA1P29, GLUD1, RP1-164F3.8, CHL1, FBXO34,
EVI2B, GNAI3, PRDX2P3, ENPP7P11, MASTL, RPL6P12, DHX9, RP11-723C11.2, AMELX, MTF2, TOP2A, MAPK8, RP11-423E7.1, TP73, RP11-775A1.2, ZNF451, ZNF141, MTRNR2L11, C4orf46, SMG1P3, THAP12P2, DDI1, XPO1, RP11-474L11.5, RPS20P20
